microRNA set: Cbx1
Species: Mus musculus
Database: miEAA, miRTarBase mature

microRNAs (3):
mmu-miR-149-5p, mmu-miR-24-3p, mmu-miR-340-5p
